Organism: Homo sapiens
Source: Enrichr library Cancer Cell Line Encyclopedia
Set type: genes highly expressed in a cancer cell line relative to other lines
Resource: https://portals.broadinstitute.org/ccle/home

Genes (152):
LOC646576, OLFM2, CXCL12, COL5A3, LOC100507516, NEFM, TRPC6, CMKLR2, CHSY3, C3orf70, EMILIN1, FGF1, B3GALT2, ADCY4, LOC100505718, DAAM2, HCFC2, SLC2A13, IBSP, ATOSB, LOC100144602, PRRT1, GZMK, RGS7, TRPC4,
GREM1, MEOX2, PDCD1LG2, CTIF, AJAP1, PEAK1, LRRN3, LOC729420, LOC100505491, TRH, INKA2, LOC100506385, LUZP2, STAM2, SLC8A1, PCDH18, KCNE4, LOC100506929, CALHM5, LMO7, CCDC81, EVA1B, LMOD1, PRPH2, LOC100507632,
SGIP1, CRHBP, LAMA2, EN1, FOXC2, BGN, IRAG1, MEDAG, NEGR1, HAS2, FOXE1, MFAP5, ATP10A, KCNK2, SEMA7A, NKAPL, PLPPR4, PRKG1, PENK, AK5, ADGRL4, PAMR1, SLC4A4, ATOH8, AGTR1,
MYCT1, DOK5, BST1, C5AR2, HSPB6, OSR1, NGF, CYGB, PRR16, MMP19, POSTN, HSPB2, MRGPRF, RGS4, COL6A2, CD248, VSTM4, SCUBE3, PLAC9, KRTAP1-5, CACNB4, STK32B, DCN, EBF2, OPCML,
COL15A1, PRRX1, HHIP, HSPB7, TNS1, FAM228A, KCTD16, EPHA5, ABI3BP, LOC100507165, RDH8, FGD4, PDE3A, SERPINA9, TAFA5, FGF5, LIMS2, B3GLCT, DGKI, ELN, ITGBL1, PDGFRA, COX7A1, GREM2, SULF1,
ADGRF5, LYVE1, PRRX2, MXRA8, ACVRL1, RELN, SYNE1, CARMN, ESM1, ITGA10, CRLF1, FGF7, LINC00619, HAS1, CORIN, FMN2, MYOCD, PDGFRB, LRRC32, ACAN, CLEC3B, TMEM204, PCDH10, ADAMTS2, C11orf87,
FAM162B, UACA

Gene set: HS863T BONE
